GRHL2 (grainyhead like transcription factor 2)
Homo sapiens, ChEA3 tissue library, urinary

Content: genes co-expressed with the factor in samples of this tissue

Co-expressed genes (300):
FOXA1, ESRP1, PTK6, BLCAP, ARHGAP27, EDARADD, SACK1H, GATA3, PIK3C2B, ARHGAP23, NHSL3, ZNF440, CDC42BPG, SSH3, IQANK1, SAMD12, DTX4, EVPL, TMC6, CORO2A, IKZF2, TP63, TBX3, CDH1, ITPRIPL2,
CDC50B, ESRP2, ARFGEF1, ATP8B1, KLF5, NECTIN1, FAM174B, MAPK13, FOXQ1, EMP2, TNFAIP2, TNFRSF21, SERINC5, ARFGEF3, CBLC, KB-1562D12.2, RP11-507K12.1, MROH1, CAPN1, ARHGAP32, INAVA, TMEM184A, KRT19, CTNND1, USP31,
SRC, EHF, AC093162.5, ZDHHC20, CARD11, RBBP8NL, PABPC1, PLEKHA7, EPN3, MFSD6, PROM2, MST1R, NIPAL2, RP11-19N8.2, EPHB6, FGFR3, FER1L4, TRAK1, RAPGEFL1, ADAM10, RP11-22C11.1, LRRC1, MYH14, KRT87P, SNX31,
WNT7B, RXRA, HS3ST1, FSTL4, SMIM22, SIDT1, POLR2J2, OSBPL2, BICDL2, SACK1F, B3GNT3, CNKSR1, AGR2, RAB25, SDR42E1, ERBB3, AHR, LYPD6B, POF1B, DUOX1, KB-1562D12.3, ATP9A, S100P, FAM110C, SGPL1,
ELF3, MYCL, JMJD7-PLA2G4B, CRIPTOP5, MAST4, MAP3K5, DUOXA1, OVOL1, TC2N, TRERF1, DTX2, PPARG, RARG, SPIDR, TMEM63A, VPS13B, LAMA5, SYTL1, NCOA3, FXYD3, CROT, ZNF436, ZNF552, ANKMY1, ANKRD13D,
RALGAPB, ST3GAL1, CYP4F12, TFAP2C, VSIG10, BROX, MOB3C, REL, ST3GAL5, LRATD1, SLC38A2, DHRS2, TMPRSS4, GPR78, SH3TC2, SRMS, CYP19A1, NSD3, PLB1, VIPR1, ADNP, SPDYE8, ZNF812P, TRAPPC9, SH3BP1,
RP11-8L18.3, TET3, FBXO41, RALGAPA2, ZMYND8, ENTPD3, ZNF561, GMIP, CCSER1, PLEKHG6, APOL6, RP5-1049G16.4, ARAP2, UBR5, TANC2, RABGAP1L, ZNF846, WDR74, RP11-925D8.1, MPZL2, NECTIN4, RNF213, DUX4L50, DNM2, IRF6,
TACSTD2, TMEM87B, TTC6, GPD2, SNX33, ZNF600, C6orf132, MAVS, ATP2C2, BMP3, EHBP1L1, PLXNB3, DENND2D, RP11-255H23.2, PARP4, SLX4IP, TNK2, STK24, CD46, DGKA, PTK2, RNF19A, SERINC2, OVOL2, ALOX15,
SPINT1, IL20RA, BCAS1, EPPK1, UNC93B1, MEAK7, VSIG2, PSD4, SPG11, SLC39A11, ZNF799, TMC7, ADGRF1, FOSL2, C1orf116, CNGB3, VILL, CDC42EP3P1, PPIP5K1, QSOX1, BTBD16, SPDYE16, LNX2, ZNF75BP, TMEM154,
RHBDL2, SACK1B, ZDHHC13, IRS1, STYK1, UVSSA, ACP6, NIPAL1, KLF3, ATOSA, DTX2P1, SDC1, SZT2, BNIP3P39, PGAP1, NDUFS5P1, STX6, AKAP8P1, GTF2I, KHNYN, MARK3P1, LIMD1, RREB1, NPAS2, PSMD10P1,
PCDH1, ZNF808, RP1-315G1.1, CAB39L, ADGB, PTPRS, RPL37P1, VPS13D, AC002366.3, RP11-22B10.3, SLITRK6, EVPLL, FRY, ZNF443, PADI3, UGT1A13P, AP1G2, PLA2G2F, RAB15, CAST, ZNF217, NAALADL2, ARFGEF2, RP11-629O1.3, KCNN4,
ITGB4, BHLHE41, BRAF, MICALL2, KRT7, ZNF433, JUP, ZNF439, OXR1, ICA1, ZBTB7C, F11R, SEPTIN9, ZNF737, TRIM62, PKP3, MROH3P, ZNF252P, SPOCD1, ZNF321P, AC011330.5, ELK4, RAI1, ARID1B, GSDMB
